Kinase: RIPK2 (receptor interacting serine/threonine kinase 2)
Species: Homo sapiens
Database: KEA3, PIPs library
Content: binding partners predicted by PIPs

Interacting proteins (14):
RIGI, CASP2, FADD, DEDD, TLR1, TNFRSF1B, RIPK1, MYD88, IRAK4, TLR5, TRADD, NLRC4, IRAK3, CD14
